# heterotrimeric G-protein complex

Organism: Mus musculus
Source: Gene Ontology annotations
Aspect: cellular component
Evidence codes: IBA biological aspect of ancestor; IC inferred by curator; IEA electronic annotation; IPI physical interaction; ISA sequence alignment; ISO sequence orthology; NAS non-traceable author statement; TAS traceable author statement

Any of a family of heterotrimeric GTP-binding and hydrolyzing proteins; they belong to a superfamily of GTPases that includes monomeric proteins such as EF-Tu and RAS. Heterotrimeric G-proteins consist of three subunits; the alpha subunit contains the guanine nucleotide binding site and possesses GTPase activity; the beta and gamma subunits are tightly associated and function as a beta-gamma heterodimer; extrinsic plasma membrane proteins (cytoplasmic face) that function as a complex to transduce signals from G protein-coupled receptors to an effector protein.

Genes annotated directly (28):
- Gnaz (guanine nucleotide binding protein, alpha z subunit): part of, TAS PMID:2508088; IBA; IEA
- Gnas (GNAS complex locus): part of, TAS PMID:2508088; IBA; ISO; ISO PMID:3092218
- Gnb1 (guanine nucleotide binding protein (G protein), beta 1): part of, IPI with Gnat3 PMID:10570481; IPI with Gng13 PMID:10570481; IBA; ISO; 3 more
- Gna13 (guanine nucleotide binding protein, alpha 13): part of, TAS PMID:10037795; TAS PMID:9305907; IBA; ISA PMID:2508088
- Gpr88 (G-protein coupled receptor 88): part of, IEA; ISO
- Gng14 (G protein subunit gamma 14): part of, IEA
- Gnb2 (guanine nucleotide binding protein (G protein), beta 2): part of, IBA; ISO PMID:1543505
- Gnai2 (G protein subunit alpha i2): part of, IBA
- Gnao1 (guanine nucleotide binding protein, alpha O): part of, TAS PMID:2508088; IBA; IEA; ISO
- Gnal (guanine nucleotide binding protein, alpha stimulating, olfactory type): part of, IBA; ISA PMID:2508088
- Gnat2 (G protein subunit alpha transducin 2): part of, TAS PMID:2499043; IBA
- Gnb3 (guanine nucleotide binding protein (G protein), beta 3): part of, IPI with Gng13 PMID:10570481; TAS PMID:1543505; IBA
- Gng13 (guanine nucleotide binding protein (G protein), gamma 13): part of, IPI with Gnb4 PMID:10570481; IPI with Gnb1 PMID:10570481; IPI with Gnat3 PMID:10570481; IPI with Gng13 PMID:10570481; 2 more
- Gnat1 (G protein subunit alpha transducin 1): part of, IC PMID:17881533; TAS PMID:2499043; IBA; ISO; 2 more
- Gnai3 (G protein subunit alpha i3): part of, TAS PMID:2508088; IBA
- Gnaq (guanine nucleotide binding protein, alpha q polypeptide): part of, TAS PMID:9391157; TAS PMID:9687499; IBA; ISO PMID:21812758
- Gna15 (guanine nucleotide binding protein, alpha 15): part of, NAS PMID:10571060; IBA
- Gng4 (guanine nucleotide binding protein (G protein), gamma 4): part of, IEA; IBA; ISA PMID:2122451
- Gnb4 (guanine nucleotide binding protein (G protein), beta 4): part of, IPI with Gng13 PMID:10570481; IBA; ISA PMID:1543505
- Gnat3 (G protein subunit alpha transducin 3): part of, IPI with Gnb1 PMID:10570481; IPI with Gng13 PMID:10570481; IBA
- Gna14 (guanine nucleotide binding protein, alpha 14): part of, IBA; ISA PMID:2508088
- Gng2 (guanine nucleotide binding protein (G protein), gamma 2): part of, IEA; IBA; ISO; ISO PMID:2122451
- Gnai1 (G protein subunit alpha i1): part of, IBA; IEA; ISO
- Gngt1 (guanine nucleotide binding protein (G protein), gamma transducing activity polypeptide 1): part of, IEA; IBA; ISO; ISO PMID:2122451
- Gng3 (guanine nucleotide binding protein (G protein), gamma 3): part of, IEA; IBA; ISA PMID:10570481; ISO PMID:2122451
- Gna12 (guanine nucleotide binding protein, alpha 12): part of, TAS PMID:10037795; TAS PMID:9305907; IBA
- Gnb5 (guanine nucleotide binding protein (G protein), beta 5): part of, IBA
- Gna11 (guanine nucleotide binding protein, alpha 11): part of, TAS PMID:9687499; IBA; ISO PMID:21812758; ISA PMID:2508088

Genes annotated directly: part of, IEA; IBA (8):
- Gng10 (guanine nucleotide binding protein (G protein), gamma 10)
- Gng11 (guanine nucleotide binding protein (G protein), gamma 11)
- Gng12 (guanine nucleotide binding protein (G protein), gamma 12)
- Gng5 (G protein subunit gamma 5)
- Gng5c (G protein subunit gamma 5C)
- Gng7 (guanine nucleotide binding protein (G protein), gamma 7)
- Gng8 (guanine nucleotide binding protein (G protein), gamma 8)
- Gngt2 (guanine nucleotide binding protein (G protein), gamma transducing activity polypeptide 2)

Identifier: GO:0005834
Parent terms: is a plasma membrane protein complex; is a GTPase complex; part of extrinsic component of cytoplasmic side of plasma membrane
